# oligohydramnios

Organism: Homo sapiens
Source: Alliance of Genome Resources disease annotations
Evidence codes: IEA electronic annotation

A placenta disease that is characterized by a deficiency of amniotic fluid sometimes resulting in an embryonic defect through adherence between embryo and amnion.

Associated genes (6):
- PDGFRA (platelet derived growth factor receptor alpha): marker via orthology, IEA based on Pdgfra (Rno)
- NOP14 (NOP14 nucleolar protein): implicated via orthology, IEA based on NOP14 (Sce)
- PDGFB (platelet derived growth factor subunit B): marker via orthology, IEA based on Pdgfb (Rno)
- PDGFA (platelet derived growth factor subunit A): marker via orthology, IEA based on Pdgfa (Rno)
- PDGFRB (platelet derived growth factor receptor beta): marker via orthology, IEA based on Pdgfrb (Rno)
- PDPN (podoplanin): marker via orthology, IEA based on Pdpn (Rno)

Identifier: DOID:12215
Synonyms: antepartum oligohydramnios; oligohydramnios - delivered
Parent terms: is a placenta disease; is a Pregnancy Complications
